Taf4b (TATA-box binding protein associated factor 4b)
Mus musculus, TFLink, small-scale evidence

Targets (3):
- Ret (ret proto-oncogene): inferred by curator [TRRUST]; PMID 29087512, 15774719
- Zbtb16 (zinc finger and BTB domain containing 16): inferred by curator [TRRUST]; PMID 29087512, 15774719; inferred by curator [TRRUST]; PMID 29087512, 15774719
- Stra8 (stimulated by retinoic acid gene 8): inferred by curator [TRRUST]; PMID 29087512, 15774719
